FAM89B (Homo sapiens): relations recorded in MSigDB transcription factor motif sets

FAM89B has its expression controlled by ALX4; GTF3A; LEF1; MAX; MYC; PAX4; PITX2; TCF3; ZNF384.